GTP cyclohydrolase I regulator activity
Drosophila melanogaster, Gene Ontology annotations

Binds to and modulates the activity of GTP cyclohydrolase I. GTP cyclohydrolase I activity catalyzes the reaction: GTP + 2 H2O = formate + 2-amino-4-hydroxy-6-(erythro-1,2,3-trihydroxypropyl)-dihydropteridine triphosphate.

Identifier: GO:0060308
Parent terms: is a enzyme regulator activity
Aspect: molecular function
Evidence codes: IDA direct assay

Genes annotated directly (1):
- Pu (Punch): enables, IDA PMID:16966327
